pro B-cells
Homo sapiens, xCell

Signature 1 from HPCA (55):
- SRY (sex determining region Y)
- GPR3 (G protein-coupled receptor 3)
- TSLIG2 (tRNA splicing ligase complex subunit 2)
- SLC25A31 (solute carrier family 25 member 31)
- RAG2 (recombination activating 2)
- FRS3 (fibroblast growth factor receptor substrate 3)
- CACNA1G (calcium voltage-gated channel subunit alpha1 G)
- TNFRSF12A (TNF receptor superfamily member 12A)
- HAMP (hepcidin antimicrobial peptide)
- STRN4 (striatin 4)
- GYS2 (glycogen synthase 2)
- MUSK (muscle associated receptor tyrosine kinase)
- ZNF81 (zinc finger protein 81)
- SLC2A2 (solute carrier family 2 member 2)
- SLC12A1 (solute carrier family 12 member 1)
- LILRB1 (leukocyte immunoglobulin like receptor B1)
- CCR8 (C-C motif chemokine receptor 8)
- OR7A5 (olfactory receptor family 7 subfamily A member 5)
- PLA2G2D (phospholipase A2 group IID)
- LRRTM4 (leucine rich repeat transmembrane neuronal 4)
- SCRT1 (scratch family transcriptional repressor 1)
- CRX (cone-rod homeobox)
- POU3F1 (POU class 3 homeobox 1)
- SOX14 (SRY-box transcription factor 14)
- FIP1L1 (factor interacting with PAPOLA and CPSF1)
- DNTT (DNA nucleotidylexotransferase)
- BTBD7 (BTB domain containing 7)
- GPR4 (G protein-coupled receptor 4)
- ZNF674 (zinc finger protein 674)
- MEN1 (menin 1)
- SPATA7 (spermatogenesis associated 7)
- KNG1 (kininogen 1)
- IMP4 (IMP U3 small nucleolar ribonucleoprotein 4)
- GABRA6 (gamma-aminobutyric acid type A receptor subunit alpha6)
- OMD (osteomodulin)
- CNKSR1 (connector enhancer of kinase suppressor of Ras 1)
- LARP7 (La ribonucleoprotein 7, transcriptional regulator)
- PRKN (parkin RBR E3 ubiquitin protein ligase)
- HSPB6 (heat shock protein family B (small) member 6)
- AFM (afamin)
- CLDN14 (claudin 14)
- TLX2 (T cell leukemia homeobox 2)
- VPREB1 (V-set pre-B cell surrogate light chain 1)
- AKAP8L (A-kinase anchoring protein 8 like)
- DCC (DCC netrin 1 receptor)
- H2BC14 (H2B clustered histone 14)
- GNL2 (G protein nucleolar 2)
- GREB1 (growth regulating estrogen receptor binding 1)
- ARPP21 (cAMP regulated phosphoprotein 21)
- CSRP3 (cysteine and glycine rich protein 3)
- DIPK2B (divergent protein kinase domain 2B)
- GCK (glucokinase)
- ALPL (alkaline phosphatase, biomineralization associated)
- GRIK3 (glutamate ionotropic receptor kainate type subunit 3)
- RPE65 (retinoid isomerohydrolase RPE65)

Signature 2 from HPCA (156):
SLURP1, MKI67, RAG2, HSPB6, SPTBN5, GPR3, COQ3, SIGLEC6, CYP2A7, NOTCH4, VPREB3, H2BC13, CNGB3, PPP4R2, PDE11A, IQCC, IGLL1, IMP4, PRB4, GMIP, PCDH11Y, KCNJ13, PMPCA, CNKSR1, KLHL12,
LLGL1, DPYS, CLEC1A, KIF23, KRT12, FBXO24, NEUROG1, VSX1, EDF1, THPO, HTR1B, ATP1B4, KRTAP1-3, ASPM, DNTT, TCF3, CLDN14, MYH4, BTBD7, CNTFR, IFNA1, TNFRSF12A, GYS2, FGF8, PSORS1C2,
PRMT1, LILRB1, CETP, PPEF2, LILRB4, SPATA7, AGXT, KCNJ9, HTR5A, CCKAR, ARG1, KRT19, LARP7, CSHL1, ANAPC2, CA14, PSG11, TESK1, CLCA4, ADAM21, MRPS15, OR7A5, IL12B, LTC4S, DLX4,
HCRTR2, ONECUT1, GRIK3, GPR4, KCNQ4, ZMYND10, OMG, ZNF155, PRKN, CSRP3, ADARB2, RBP3, PLK4, MYH8, RAPSN, ANXA3, NOL12, PADI4, HP1BP3, GDF10, STIP1, DKKL1, CTSG, BMX, NMUR1,
AHDC1, KRI1, BMP10, FBRS, ADAMTS8, TUT1, KCNV2, ADCY8, FSTL4, CRH, POU1F1, HAMP, RPGRIP1, OTOF, CLCN1, DCC, CA1, VPREB1, SOX14, ZNF407, ALOX15B, TNNT2, APOC3, TSSK2, CCL17,
MUC6, ARPP21, CALY, ART4, NACA2, TACR3, MSTN, RAD23A, SPC25, MAG, MYL7, DIPK2B, PAPOLB, FCAR, TGM3, DSP, H2BC14, RRM2, RNF25, AKAP8L, UCP3, TRPM1, KERA, PMP2, NXF3,
R3HCC1, SLC13A4, MRPL12, EFNA2, FRS3, FCN2

Signature 3 from HPCA (51):
FCAR, GPR3, TSLIG2, TESK1, CLCN1, MRPL12, KCNQ4, ZNF155, MEP1B, PSG11, BMP10, DIPK2B, LILRB1, TRPM1, AKAP8L, TCOF1, FGF8, ADAMTS8, SPC25, MUC6, FRS3, ADAM21, PRB4, DCC, DPEP3,
CSHL1, VPREB1, ARG1, TGM3, LTC4S, PCDHA5, VSX1, IMP4, HSPB6, AHDC1, TACR3, HTR1B, H2BC13, CLDN14, HAMP, LAMB4, MYL7, SGCA, RAG2, FBXO24, DNTT, OTUD7B, ARPP21, IGLL1, SOX14,
CNTFR

Signature 1 from NOVERSHTERN (60):
AHSP ARPP21 AZU1 BLK CCDC81 CD72 CD79B CENPA CEP55 CETP DNTT EIPR1 ESPL1 FLT3 FOXM1 GTSE1 H2AX HNRNPA0 HPS4 IGLL1 KIF11 KIF14 KIF4A LSM2 LY6H
MKI67 MRTO4 MYBL2 NOP56 NUSAP1 OR7A5 P2RY14 PDE6D POLA1 PRTN3 PTTG1 QRSL1 RAG2 RFC2 RFC5 RRM2 SAC3D1 SHCBP1 SIVA1 SMARCA4 SMC4 SNRPD1 SPC25 SPTA1 TACC3
TCF3 TCL1B TEDC2 TERT TOP2B TRA2A UBE2C VPREB1 VPREB3 XPNPEP2

Signature 2 from NOVERSHTERN (13):
ARPP21 BLK CCDC81 CD72 CD79B DNTT FLT3 IGLL1 PRTN3 QRSL1 RAG2 VPREB1 VPREB3

Signature 3 from NOVERSHTERN (15):
- ARPP21 (cAMP regulated phosphoprotein 21)
- BLK (BLK proto-oncogene, Src family tyrosine kinase)
- CCDC81 (coiled-coil domain containing 81)
- CD72 (CD72 molecule)
- CD79B (CD79b molecule)
- DNTT (DNA nucleotidylexotransferase)
- FLT3 (fms related receptor tyrosine kinase 3)
- IGLL1 (immunoglobulin lambda like polypeptide 1)
- LY6H (lymphocyte antigen 6 family member H)
- MYBL2 (MYB proto-oncogene like 2)
- PRTN3 (proteinase 3)
- QRSL1 (glutaminyl-tRNA amidotransferase subunit QRSL1)
- RAG2 (recombination activating 2)
- VPREB1 (V-set pre-B cell surrogate light chain 1)
- VPREB3 (V-set pre-B cell surrogate light chain 3)
